# embryonic camera-type eye morphogenesis (GO:0048596)

Organism: Rattus norvegicus
Source: miEAA, GO Annotations indirect mature

microRNAs (10):
rno-miR-7b, rno-miR-7a-5p, rno-miR-93-5p, rno-miR-30b-5p, rno-miR-200c-3p, rno-let-7d-5p, rno-miR-34a-5p, rno-miR-200a-3p, rno-miR-429, rno-miR-200b-3p
